RHOA (Homo sapiens): relations recorded in MSigDB transcription factor motif sets

RHOA has its expression controlled by AHR; EGR1; ELK1; FOXM1; GABPA; GABPB2; GFI1; MAZ; MYB; NRF1; PAX2; PAX4; SP1; SPI1; SREBF1; TFCP2; YY1.